Relations of Homo sapiens ANGPTL2 in curated interaction databases, through Pathway Commons

ANGPTL2 interacts with HSPA5 (IntAct/BioGRID) [PMID 28514442, 33961781]; LILRB2 (IntAct/DIP) [PMID 22660330, 24899623]; RIN3 (BioGRID) [PMID 32552912]; SH3GL1 (BioGRID) [PMID 33961781]; SUOX (BioGRID) [PMID 33961781]; ZBTB2 (IntAct/BioGRID) [PMID 28514442, 33961781].